# Nbl1

Organism: Mus musculus
Source: miEAA, miRTarBase mature

microRNAs (3):
mmu-miR-3470b mmu-miR-1903 mmu-miR-677-5p
